Organism: Mus musculus
Source: miEAA, miRPathDB KEGG mature

microRNAs (28):
mmu-miR-1194, mmu-miR-122-5p, mmu-miR-1224-5p, mmu-miR-126a-5p, mmu-miR-148a-3p, mmu-miR-148b-3p, mmu-miR-152-3p, mmu-miR-181b-5p, mmu-miR-181c-5p, mmu-miR-181d-5p, mmu-miR-1960, mmu-miR-291a-3p, mmu-miR-294-3p, mmu-miR-295-3p, mmu-miR-302a-3p, mmu-miR-302b-3p, mmu-miR-302d-3p, mmu-miR-3058-5p, mmu-miR-3077-3p, mmu-miR-3106-5p, mmu-miR-3471, mmu-miR-3475-3p, mmu-miR-378a-3p, mmu-miR-493-3p, mmu-miR-509-5p,
mmu-miR-5114, mmu-miR-5133, mmu-miR-712-5p

microRNA set: Viral myocarditis
